I6 neuron(WBbt:0004739)
Caenorhabditis elegans, WormEnrichr library Anatomic Associations WormBase 2018

Set type: genes associated with an anatomical structure

Genes (13):
- alr-1 (Homeobox ARX homolog alr-1)
- ceh-34 (Homeobox protein ceh-34)
- egl-36 (Potassium voltage-gated channel protein egl-36)
- F41C3.8 (MARVEL domain-containing protein)
- flp-4 (FMRF-Like Peptide)
- frpr-18 (FMRFamide peptide receptor frpr-18)
- ncr-1 (NPC intracellular cholesterol transporter 1 homolog 1)
- nlp-3 (Neuropeptide-Like Protein)
- ric-19 (Resistance to inhibitors of cholinesterase protein 19)
- ser-7 (G-protein coupled receptors family 1 profile domain-containing protein)
- spp-12 (Saposin B-type domain-containing protein)
- unc-47 (Vesicular GABA transporter)
- unc-9 (Innexin;Innexin unc-9)
